Organism: Mus musculus (genes given as human orthologs)
Source: Harmonizome dataset Allen Brain Atlas Adult Mouse Brain Tissue Gene Expression Profiles
Set type: tissue
Association: gene-tissue associations by differential expression of gene across tissues
Measurement: gene expression by in situ hybridization

High expression (620):
AMBN COLGALT1 AURKA PDGFRL WNT7B TMEM127 AP3S2 TLL1 OR2T8 FAM124B SACK1D TMEM106B G6PC3 MRPL9 STAT6 SLC39A7 NSRP1 LOC730159 SNRPD3 HECW1 STK3 DNLZ CYP2S1 SLC29A2 LRIT2
SEMA4C ERC1 GFRAL RAB30 NSUN4 VPS52 RPS6 SPTLC2 SUPT16H ORAI1 SLC22A23 KRT16 BCKDHB UAP1 EIF2B3 ALOX5 EEF1D TUBB2A MKKS ATP8B1 SDAD1 KPNA1 PEPD SLURP1 DESI1
SEC24A LYG1 NUDT11 NDUFC1 RBM27 TMTC3 PGM3 RRAGB IFNK TAS2R7 GPHA2 CEP162 WDTC1 WARS1 FAN1 TMEM250 PBDC1 TRIM59 FBXO3 AGR3 ERMP1 PCMTD1 NOL7 OMD PCDHGA3
ROPN1L RLN3 SIRT4 PRR9 SPG7 SLC25A17 NDUFAF5 ZSCAN29 LAD1 PDZD7 MINDY1 CHAF1B C9orf85 A1BG POU2AF3 UBE2V2 TRIP11 USP54 C18orf32 RB1CC1 NAPB ALLC LTAP1 LOC101928991 QPRT
TYW3 SGPL1 NR1H4 ZNF454 FAM78B TCF25 BMP8A DNA2 ATXN2 FBXW2 NIPA1 SMTNL2 PYCR3 TFF3 POLH NOXRED1 SIK3 PPCS CHCHD1 FAF2 CAPZA3 ATP5MC1 GLRB IDO1 PNKP
WWOX MRPL35 PARPBP NUDT21 SLC7A13 TBX21 NME5 GPHN VSNL1 PGGHG CLEC4D PDE7A IL1RAPL2 ODF4 CANX EMD ZNF585A NUDT22 C10orf88 PARG ARFGEF2 ST3GAL3 WDR20 NFKB1 ANKRD28
LYRM4 RNF128 MFSD12 RAMAC THOC5 LRRC27 AP2M1 HAPLN2 BPIFB4 HES2 SPAST PALS1 CCDC89 ZDHHC12 MTMR2 TXNRD1 PHF7 MANBA MRPL22 OR56A3 ADIPOR2 ATF1 GRHPR SLC35H1 EIF4G3
TMEM260 CCNDBP1 CSGALNACT2 MINPP1 RP1 GASK1A PCDHA2 ATP2B3 CD72 FTMT NANOG ACOT13 ITGAD ATAD3A RNF166 MMACHC NDUFB9 CD207 FNDC8 LEPROTL1 APOBR KRT84 SERAC1 ABHD17A GALNTL5
AGAP3 SLCO2A1 PRKRA NUP133 LCTL BOD1 ELP3 BCAP31 PCSK4 ZNF384 TMBIM1 HARBI1 INSL6 YARS1 VSX2 TMEM165 SLC35D2 CDR2 C6orf15 FHIP2A SPCS1 COQ7 SACK1H JKAMP RAF1
NAPG COQ6 MTRFR GOLGB1 MARK4 PAFAH1B1 SAG PANK4 HPS3 FGGY ABHD8 WEE1 CHURC1 SLC27A2 PSMD5 USP33 CSTB IHO1 TADA2B MOCS2 TMEM87A RPL6 DNMBP ZNF786 NDUFB2
TAF1B ZSWIM7 STX18 BAP1 EMILIN3 MRPS7 SHOX2 UBAP1 HOXB13 TMUB2 HK1 CDR2L OR13C8 NDUFA1 TMEM231 KIF13B NXPE3 GTPBP8 ZNF180 ESYT1 ZFP69 DENND3 CD1D LRRC8C DENND2C
FGF19 BIN3 PSEN1 APCS METTL21C AICDA PAQR4 C2CD2 SIRAL2 EPM2A C1orf216 B3GAT3 ATP13A2 LGI3 MRPL46 MRPL10 STX16 PHF12 RNF222 RAB29 SEPTIN4 KIF26B NACC1 AOC2 SPAG4
CORIN YTHDC2 MRPS11 THUMPD2 KCNA3 INCENP MED8 RASSF1 TFPI ZCCHC17 AGPAT3 PHF20 KIF23 RPL4 PDCD2 TUBGCP3 MED21 CHAT HGSNAT PTGER1 PLIN1 RASSF4 PREPL MCM9 TMEM45A
BICD1 DLST SLC4A3 DIP2B GOT2 ART3 BCL10 PHYKPL SLC25A5 KLHL34 TTC39B WWP2 MPHOSPH8 FDXACB1 TRIM36 MSTO1 CHAF1A MEPE PLK1 DNAJC4 NRF1 RASA1 RHPN1 TBXAS1 NODAL
TRAT1 CSTA NDFIP1 HECTD1 HPRT1 JAM3 SNRPD2 AKAP8 RAVER1 TAPT1 CCDC138 CA13 XK SGO2 ZNF628 KBTBD3 GTPBP3 PTPN7 FTO CAMK2G M6PR TPPP2 TMEM135 CEPT1 PLP1
PRORP PCGF3 RAD50 STBD1 HP TRAPPC3 CAPNS1 AP1G1 DNAJC1 KIF26A FASTKD2 ST6GAL2 RNF224 PALB2 ELOVL1 SLC16A5 GALNT15 C9orf72 MED31 PCDHAC1 LRRC49 RIMKLA DSC2 DCP1B EVA1B
FUT4 SLC25A27 GAB2 RPA2 OPTN KCNJ16 DDX3X ZUP1 CHST2 MCRIP1 RIPPLY2 ZSCAN10 GKAP1 SELENOI TULP1 MCCC1 ANKRD52 TNN NKRF SCRIB PPIP5K2 MAEA MRAP2 LPCAT1 ARMCX5
DCTN4 GAB1 INTS4 DIP2C ABCC8 SPOPL ZNF665 ANGPTL1 PCSK7 SLF1 UQCC6 RAB20 GRSF1 USP39 STXBP1 COX7B MYRF KLF6 MRPL34 COG5 CPAP CBLC TNFSF13 RAB2B EMC4
CCDC8 CLASP2 POT1 CISH ZMPSTE24 HAPLN1 CHGA CHCHD5 GLCCI1 LOC100130301 ZNF251 MPND CHP1 MDM4 LARP4 XTBD1 CREBZF UQCRFS1 DNAJC25 MSRB1 GLS VCF1 UBA1 MARCHF5 LRRC47
PFKFB2 UBE4A MICU3 ANKS6 FNDC10 RASA2 CHRNA1 MAPK13 CUL5 C6orf47 TAFA5 GSTM1 OASL ANKRD6 TTC39A RASSF6 TTC1 GPR37 RTN4IP1 GJD3 ITPK1 TPO DCK SMAD5 CARMIL2
CRYAB PSENEN ANKRD34A APOM DCAF4 CHAC2 ZNF202 AVPR2 USP49 AVL9 TBC1D2B DRG2 NARS1 BRCC3 CDC16 DHDDS ACACA ELAPOR2 ISCA2 VEPH1 UBE2J1 GPR75 APBA3 SH3BGRL RAB11A
CCDC158 BHLHE23 CIAO1 ZFP2 SPEN YES1 MED12L NOL6 SYNGR1 MSS51 NEK9 HEXIM1 KLHDC8A COPA NDUFAF2 CLEC10A CA3 AMTN SLC5A1 COX14 ABCC2 PDHX CYGB CLEC5A KAT8
SLC16A9 SALL3 MMEL1 DENND5A PRR18 AMER1 PLEKHH1 EMC9 DISP1 CEP72 TUBGCP6 PTTG1IP ZBTB2 NACC2 MROH7 EIF3F EEF1AKMT1 OXSR1 AK1 RUSC2 ZNF18 DDX49 TSKU CCDC121 SCNN1G
MRPL13 HCAR2 RMDN2 P2RY13 VPS26C MTPAP FCF1 TJP3 LONP1 NDUFA6 PLEKHF2 OR1B1 RHOA TRIM8 DOCK5 DDX47 C1orf115 RELA DAPK3 GEM CHSY1 CHEK2 DAP3 NEU2 PPP1R3F
TINF2 SIGLEC8 TRPM6 DTD1 CLASP1 RHBDD3 LMOD2 HSPA9 S100A3 ATP5MG SERPIND1 CPTP NHLH1 PRR5L ARRDC2 TAS2R46 ATP9B CACNG1 MAD1L1 HMGA1

Low expression (428):
IL23A, MCOLN2, LUM, XRCC4, EYA1, ATF7IP2, ANPEP, SLC16A7, KCTD13, CCDC73, SCGB1A1, SERINC4, HLF, HK2, TRAM1, RGMB, TINAGL1, HPD, BICDL2, BSPRY, TMEM196, TTC36, KCNK5, TM9SF1, SLC44A4,
PLXND1, GRXCR1, CPED1, EIF2AK1, SLCO2B1, ICOS, BHLHA9, ARL13B, SPMIP8, MYOZ1, NAT14, PRSS46P, OLR1, A4GNT, SOX30, XKR4, RAP1B, XPA, CYP7B1, SLC7A11, HRH3, LRG1, MAP10, RADX, SF3B3,
PKIB, SDHAF2, MRPL33, LMO2, MMP2, ZNF467, DDIT4, PELP1, CNBP, INPP5B, TRIM31, GALNT18, MAP3K14, CLBA1, SERPINB9, POPDC1, ATP4B, PRDM16, FMOD, SULT1B1, CELF3, TNFRSF1A, TTC28, SSC5D, CORO1A,
MTX1, ROBO2, GPR137C, EXOC3L4, PRKCG, THBS2, PDYN, TMEM144, TMEM121B, HORMAD2, DDX54, BIK, ZNF638, PTPN13, TBC1D10A, PSMB8, RAMP3, AGMO, MMP1, CIC, LPAR2, SAXO2, GARIN5B, FRS2, TBCCD1,
TARDBP, CSN3, SPAG8, IQGAP3, SCUBE3, MS4A7, VPS13B, RGS14, ICAM5, COL23A1, EXPH5, DAB2, FREM1, ITM2C, PDE6A, HK3, POLR2D, CXCL17, FOXO1, CFAP90, SEPTIN12, PPP1R17, MMD, ZCCHC24, ATXN1,
POLR1F, NPY1R, PCDHGB3, NRAP, NMI, CA5B, SLC19A3, MNMIP1, CBFB, TMEM132D, CDKL3, ITGAL, KY, GDPGP1, ZBTB37, RIPOR2, MEF2A, ID2, ALPK1, SP110, EGR1, SLAMF6, APOBEC3B, HOXB9, TTPAL,
SIRPA, KIRREL3, ADGRB3, AJAP1, PCK1, SSTR4, TES, C1QTNF2, ORAI3, TERB2, TIPE2, KLHL6, NHLRC3, GDNF, PIK3R6, MST1R, CSF2RA, CACNA1G, CDC42SE1, SLC9A3, CHRNG, TDRD6, TMEM116, CD177, SRA1,
LOC728637, LUC7L3, EDARADD, LRCH4, MS4A1, SUZ12, IL31RA, CYB561, SLC28A1, GUF1, RAB39A, HPSE, MVP, STAC, ARHGAP45, TP53I11, CCDC28B, PLXNB2, PPDPF, ID4, ZNF711, POR, TMEM221, NCKAP1L, PKD2,
POLR1D, LINGO3, THAP11, MED25, FRMPD2, LAMC3, FNDC3A, NID2, CSTPP1, SIGLEC10, MTMR12, C3orf70, AFAP1, SLC23A1, THAP1, CREB3L4, LTBR, MIMS2, PWWP3B, C9orf78, LSM2, TSLIG3A, CPXCR1, ABHD16B, MMP10,
POP4, EPN2, ZC3H12D, FOXL1, GPR63, ITPKA, HTRA3, MOB3C, SLC25A41, POU4F2, ETS2, LRRC8B, GFRA2, SRRM4, HEBP1, NOX4, TASOR, THBD, ASTN2, PTPN2, EXOC3L2, HES5, NPR3, CDX1, RPTN,
CABP5, FYRD1, CITED2, IL17RA, BKGD, PALM, DNAJB5, E2F7, SF3B5, DDO, CCR5, SERPINA10, ZGPAT, GKN2, KCNU1, SACK1A, MALSU1, TNIK, TMEM100, PDXP, PDLIM4, IFRD1, TRIM45, DNAAF19, G6PC2,
HEY2, SPHKAP, MGAT5B, ZMAT1, KLHDC7A, SLC15A2, MOV10, ZNF335, CSPG4, UACA, AP4S1, PKP1, SERPINA6, UGT1A4, KCNH5, XRCC2, PLA2G4F, CACNG3, MAP3K1, KCNIP2, ASGR2, TTC13, CEP295NL, BCAR3, USP30,
CYP8B1, SFTPA1, FBXO6, WDR82, TEKT3, TLCD4, RASAL3, TMEM63C, SEC14L3, KMO, PPP1R3C, TAOK1, AREG, HPGD, ETV4, LCA5L, PCDHA7, DCTPP1, GPR15, ARPC5L, XRCC1, TMIE, PFKFB4, COL7A1, CCDC122,
MDFIC, PCDHGA6, IL17RD, ST8SIA6, RBM46, CCK, USP53, INSM1, MAGI2, TMEM263, GPD2, KLF8, RAPGEFL1, LTV1, TNXB, RCOR2, COL1A2, KLF15, TFAP2B, PIGS, PTGIR, ERC2, TSLIG2, OR10P1, ZNF710,
SLITRK5, MAGEB16, CA4, CRTC1, SNAI2, IL16, ATP7A, HAND1, SERPING1, LRRC2, SLC44A5, RAG1, COX7A1, IL18R1, DISP3, PCDHGA9, PLA2G10, RFX6, SLC39A8, AMOTL2, NALCN, CENPE, TMEM267, PCDHB3, SRD5A2,
MFAP4, FCGR2A, LPAR4, TRRAP, CALB1, TBC1D22B, IL18, GCK, XYLB, PRM3, BCL9L, ATP2B1, PDS5B, BPTF, ZDHHC24, EEF2KMT, OR56A4, LCP2, CDK13, PRR23A, PSD3, LRRC58, DHX32, APOA1, ZPLD1,
SPTBN4, WNT10A, ZFYVE1, CKMT2, ZNF436, PITX2, BMP2K, ABR, KLRG2, H2AC25, MEF2C, SYNGAP1, CCDC82, CCN1, PCSK5, SLC27A1, SPRN, RASA3, LRRN2, CPSF4, F11R, DRC5, LIMD2, ENG, TMEM37,
MPIG6B, PPM1M, CELF2

Gene list: r3 pontine raphe nucleus
